Phenotype: Orthostatic tachycardia
Organism: Homo sapiens
Source: Human Phenotype Ontology gene annotations
An increase in heart rate with standing of 30 beats per minute or more.
Identifier: HP:0012173
Synonyms: Postural tachycardia
Parent terms: is a Abnormal autonomic nervous system physiology

Genes with this phenotype in their diseases (1):
- SLC6A2 (solute carrier family 6 member 2): postural orthostatic tachycardia syndrome due to NET deficiency (OMIM:604715, 2/2)
